# ASGR2

Organism: Homo sapiens
Source: Harmonizome dataset Pathway Commons Protein-Protein Interactions
Set type: interacting protein
Association: protein-protein associations from low-throughput or high-throughput protein-protein interaction data
Measurement: association by data aggregation

asialoglycoprotein receptor 2. This gene encodes a subunit of the asialoglycoprotein receptor. This receptor is a transmembrane protein that plays a critical role in serum glycoprotein homeostasis by mediating the endocytosis and lysosomal degradation of glycoproteins with exposed terminal galactose or N-acetylgalactosamine residues. The asialoglycoprotein receptor may facilitate hepatic infection by multiple viruses including hepatitis B, and is also a target for liver-specific drug delivery. The asialoglycoprotein receptor is a hetero-oligomeric protein composed of major and minor subunits, which are encoded by different genes. The protein encoded by this gene is the less abundant minor subunit. Alternatively spliced transcript variants encoding multiple isoforms have been observed for this gene. [provided by RefSeq, Jan 2011] (NCBI Entrez Gene Database, 433)

Genes (15):
ASGR1, CERS2, DERL1, EDEM1, ERLEC1, F8, FBXO6, GLUD1, HES1, HNF1A, HNF4A, MROH5, OS9, SYVN1, VKORC1

Link: http://www.ncbi.nlm.nih.gov/gene/433
